primary active transmembrane transporter activity
Homo sapiens, Harmonizome dataset GO Molecular Function Annotations 2015

Catalysis of the transfer of a solute from one side of the membrane to the other, up the solute's concentration gradient, by binding the solute and undergoing a series of conformational changes. Transport works equally well in either direction and is powered by a primary energy source, directly using ATP. Primary energy sources known to be coupled to transport are chemical, electrical and solar sources. (Gene Ontology, GO_0015399)

Link: http://amigo.geneontology.org/amigo/term/GO:0015399
Set type: molecular function

Genes (101):
ABCA1, ABCA10, ABCA12, ABCA13, ABCA2, ABCA3, ABCA4, ABCA5, ABCA6, ABCA7, ABCA8, ABCA9, ABCB1, ABCB10, ABCB11, ABCB4, ABCB5, ABCB6, ABCB7, ABCB8, ABCB9, ABCC1, ABCC10, ABCC11, ABCC12,
ABCC2, ABCC3, ABCC4, ABCC5, ABCC6, ABCC8, ABCC9, ABCD1, ABCD2, ABCD3, ABCD4, ABCG1, ABCG2, ATP12A, ATP1A1, ATP1A2, ATP1A3, ATP1A4, ATP1B1, ATP1B2, ATP1B3, ATP2A1, ATP2A2, ATP2A3, ATP2B1,
ATP2B2, ATP2B3, ATP2B4, ATP2C1, ATP2C2, ATP4A, ATP4B, ATP5F1A, ATP5F1B, ATP5F1C, ATP5F1D, ATP5F1E, ATP5PB, ATP5PO, ATP6AP1, ATP6AP1L, ATP6V0A1, ATP6V0A2, ATP6V0A4, ATP6V0C, ATP6V0D1, ATP6V0E1, ATP6V0E2, ATP6V1A, ATP6V1B2,
ATP6V1C1, ATP6V1C2, ATP6V1D, ATP6V1E1, ATP6V1E2, ATP6V1F, ATP6V1G1, ATP6V1G2, ATP6V1G3, ATP6V1H, ATP7A, ATP7B, ATP8A1, CFTR, FXYD2, PCYOX1, SEC61G, TAP1, TAP2, TAPBP, TCIRG1, TIMM17A, TIMM17B, TIMM23, TIMM44,
TOMM20
